Set: SNU601
Species: Homo sapiens
Database: Harmonizome dataset CCLE Cell Line Gene Expression Profiles
Description: cell line derived from stomach (Cancer Cell Line Encyclopedia)
Set type: cell line
Association: gene-cell line associations by differential expression of gene across cell lines
Measurement: gene expression by microarray

High expression (350):
ZC3H11D, ZNF701, TNS4, FUCA2, UBXN11, YWHAE, MYH14, ONECUT3, LSR, HNRNPUL1, EMC10, CLDN18, LONRF3, ZNF787, LINC02905, ABHD17C, THEM6, EPS8L1, ALDH16A1, PRR12, CYP2S1, BROX, CCDC9, U2AF2, PGAM5,
SAE1, CTSE, CLPTM1, CXCL16, GSK3A, TP53, SLC52A2, GFUS, IFNL1, ADAM3A, AKT1S1, KDELR1, NAA50, CLTB, SHISA6, FOXQ1, MISP, DDAH2, CLDN23, ZNF473, ZNF468, GATA5, QPCTL, ZNF628, PIWIL1,
DMBX1, HIP1R, FA2H, ST14, HSF1, FOXA3, KLK7, TNK1, UBE2NL, AP2A1, ZMYND15, GATA4, MUCL3, NOXO1, MAP2K4, LOC100506286, TMX2, GARIN5A, PDCD2L, CES3, CYSTM1, TESC, PPP2R1A, ELOA2, BLOC1S3,
CCK, IQCE, LMTK3, ZNF574, SLC22A23, LIG1, NPM1, ENTREP1, FOXP4, PSMC4, MLF2, LCOR, NUP62, GMDS, IRF3, CAMSAP3, RDH13, CEACAM6, SLC25A3, CALM3, OLIG3, AKT2, IL1RN, TAF4, REG4,
ENTPD2, HSF5, MRPL2, CLDN7, EPB41L1, MINK1, CC2D1A, SAMD5, PLLP, MARK2, NCOR2, EIF5A, ZNF132, MROH6, TM9SF2, LOC100652931, IQGAP3, MMGT1, PRRG2, MAP3K20-AS1, PATL1, CNOT3, IRF2BP1, PPP1R16A, KRT19P2,
SMIM11, PSMD8, CRK, CDC50B, LRRC1, DHRS7B, ITPR3, TLCD3A, SIGLEC8, TPRXL, MYBBP1A, BCL2L12, LOC113230, SKP1, PCYT2, MAP2K3, HMGA1, DGAT1, TFF2, ANKFY1, CA13, SLC44A4, VSIG2, SHKBP1, REG1A,
FOXRED2, ZNF580, ZNF252P, STRN4, PGC, C8orf82, FBXL6, FRMD5, TEAD2, LRRC75A, SLC6A20, HSPA8, PIGL, LHFPL5, PLAAT5, ITPK1, CAPN8, SPTAN1, RBM42, TMED2, PSD, SAMD4B, HSPBP1, LINC00226, SRPK1,
PPDPF, LRRC46, ARHGAP39, CALR, DHRS2, SPINK1, SCAMP4, MED25, C6orf136, ACADVL, UBE2A, KCNC2, FUT1, GRINA, INPP5K, CACNG8, HYAL1, STX3, GNPNAT1, SLC45A4, PNPLA2, IGFL2, ACTB, SH3BGRL2, PLCD3,
GPIHBP1, TRIM28, MBOAT7, LY6E, MAB21L4, NFKBIB, SH3D19, BICDL2, RAB1B, CEMIP2, DHX34, LOC100507221, TMEM80, PTPN11, PEX3, PUSL1, CYC1, ABCD1, CARMIL1, ODAM, LINC00485, PGAP6, CAPN15, ITGA6, RBM47,
AKAP14, GSDMD, BCL2L1, XIAP, UBE3B, SMAP1, CYP2C18, TMEM179B, PAGE4, BCL2L15, SLC25A10, OASL, KCP, KRTCAP3, SLC9A3, ESAM, PREP, PITPNM3, SMIM24, EPHA1, ZNF264, ZNF765, LTBP4, MAF1, MSLN,
NCLN, BCKDHB, BCAP31, FXYD5, PLAAT2, RANBP10, TRAF7, KPNA6, CBFB, TONSL, LENG8, BRMS1, VMA21, PPP5C, SIPA1L3, SPPL3, LINC00323, SLC17A5, ZDHHC1, CXCL17, ARHGAP27P1, OPLAH, COBL, PLAAT3, NUP50,
SHFL, PLD2, CFL1, LRP5, GSTM3, SORT1, MCUR1, ZNF792, PEPD, SRC, VWA1, CD81, PLEC, PFN1, MUC5AC, RAB21, YWHAB, ZNF597, ERF, NDFIP1, GABRR1, HPN, FGF20, LYZ, ADRA2A,
GGT6, DBNDD1, MRPS35, KLK10, ATN1, PIK3C2A, CCDC42, SIGIRR, BRSK1, PXN, CHRAC1, OSBPL2, GLOD4, CLN6, FUT2, EFNA3, ZNF836, CES2, VPS37B, PLS1, IL2, GRIN2D, NOSIP, WBP11, CBLC,
C4BPB, ITPKA, TFAP4, ZNF155, TRAPPC9, CPSF1, DOK4, KCTD5, MCCC2, MYO1C, LY6G5B, IQGAP2, CLUH, DDX51, UBE2N, AADAC, LMNB2, STAU1, TTC22, ZDHHC9, CD164, ITPKC, C6orf132, SLC9A2, CFAP47

Low expression (540):
RAD51C, STKLD1, NANP, ZNF26, PXMP4, C9orf40, PLAC8L1, SLC46A1, MAGEA11, CERK, KRABD3, ETFA, DMRTA2, ARL13B, SAA3P, ASNS, MAP1LC3A, POLE4, OR51I1, LGALS8-AS1, ZNF480, TBCEL, NICOL1, FBXW2, HBBP1,
ARL6, SIGMAR1, ZNF84, MAPDA, INVS, USH2A, ZKSCAN4, CHST10, LINC00466, ZNF766, NEK1, RAMP3, DEF8, PAX1, TMEM231, PTPDC1, SDHAF3, ZC3H11A, TMEM169, EPOP, CYP2R1, NKAIN3, TBC1D19, MAP10, PDZRN4,
SMC1B, ASB3, DAAM2, NPAS4, LOC441025, FUT9, DLEU2, LDHAL6A, DENND5A, GZMK, PUDP, ABCC8, RUBCNL, HYCC1, CPA1, LINC00174, ZNF721, TREM2, ABCB5, KIF17, FAM124A, ADAM29, ADCY2, PCA3, CD38,
MYO1H, BOD1L1, TXNRD3, LOC284395, ELOVL5, PRDM7, LYG1, PRNP, NUDT19, CHST7, CEP85L, NDUFA8, KLHL41, NIN, MAGEC1, LINC02875, B3GALT5-AS1, CD27, SPATA31D1, ZNF416, FKBP15, ASB4, RAET1E, SLC26A11, MESP1,
CCN4, PENK, ZNF638, RP1L1, ZNF236, CLVS2, LRIF1, MB, RAB15, MIR9-1HG, NOL4, FTHL17, CHIC1, CHRNA3, ADGRF5, UBE2E2, KIZ, TECPR2, STPG4, HYLS1, PPP1R27, NDNF, ADAD2, ITM2C, TLCD5,
USP29, TEX14, ZDHHC21, CYP8B1, SKAP2, HPF1, YPEL1, LOC100652972, KLHDC1, SPSB4, LACTB2, MISO1, SLC25A12, ZNF295-AS1, WDR25, CYS1, MAJIN, ABCA4, FAM117A, TAT, PIGZ, SYCP2L, PRIMPOL, AGGF1, OLFML2A,
OXLD1, ETAA1, TSHR, FAM174B, CD247, DIO2, FBXO41, SEPTIN3, F8, SIGLEC5, DIS3L2, DTD1, RGS2, PLEKHH2, ERCC4, NIBAN3, ATP6V0E2, S100PBP, LINC00330, LINGO2, CNTNAP1, IDNK, FCRL5, CNR1, ADARB2-AS1,
CCDC3, ZNF551, THAP10, FOXP2, LINC02693, IGHV1-69, XKR6, NODAL, ZNF189, TP53I13, ZNF649, PRDM13, PRR35, NSMCE3, LOC100506124, KLHL35, SPATA19, SECISBP2, TIE1, LOC93622, PECR, C22orf42, HSPA4L, GH1, GBA3,
ZPBP2, TANK, FAM170B, PRKAB2, CYP1B1-AS1, ARHGEF25, NECAB2, VWF, LCMT2, NAA35, ATP6V1C2, OR2B3, OR3A1, CAMK2N2, ABCC9, BBS10, LINC00574, PRDM6, RUSC2, PEX2, ANKRD37, PNPLA1, ESX1, AFG3L2, SNAPC1,
BACH2, FRG1, CPNE2, LOC145783, F13A1, SEMA4F, ENTR1, CHRM3, MTCL2, C1orf216, LINC01561, TMEM145, PFN2, NTNG1, ZBTB10, GPRIN1, CEP295, KRTAP1-5, CASKIN1, MLYCD, ATG16L2, KIF5C, SLC8A3, CEACAM19, IKZF1,
CFAP251, EFNB3, CETN3, MROH2B, NPR3, NEURL1B, SLC2A5, RTTN, PKIG, LCA5L, LOC388882, UBE2Q2, CATSPER3, INSL6, RAB28, ZNF140, NDST2, HAO1, MAP3K10, ZNF804A, CYP2U1, VAMP4, RHBDL3, SGTB, KCNJ16,
SEC61B, TCL1B, ANKH, CARMIL2, RBM18, ZNF70, EDA2R, OR51B2, GNPDA2, RBPJ, ZBED6, SEPSECS, GLB1L2, CPLANE1, RNF130, PARM1, ADCYAP1, PDYN, HLTF, MIR4500HG, TUBA1A, GDF3, ADAM22, WDR86, MARCHF4,
GGACT, MEIOB, INPP5D, SLC10A2, LOC286367, TTR, MYL4, LINC00471, PTN, TTLL11, DYNLT2, NSUN3, DDX43, ZNF839, STGC3, ACTRT2, NKX3-2, LPIN2, AIF1L, ZNF512B, RNASE3, RIMKLA, PWWP3B, WFDC3, IFI27L1,
TMPRSS11D, LOC100506858, SEC31B, OR1C1, SAG, CRHR1, VXN, CDNF, SH2B2, LOC100130503, MAP7D3, TUT7, FLJ37201, MYPN, FILIP1, CA5B, TMEM64, LINC00427, ZNF10, NETO2, ECSCR, F9, LINC02873, CDKL3, SERP2,
MAGEB4, POLI, TPT1-AS1, REEP1, RAB6B, HOXD1, LZTR1, P2RY12, RGMA, PKN3, S1PR5, NAA11, GRIP2, ZNF75A, FTCDNL1, ZNF208, SLC25A4, STX1B, ITIH5, TGFBR1, LOC100130502, IFNA16, HIPK4, ITK, FAM89A,
TAS2R39, BLOC1S4, TRHR, TMPRSS11E, SLC24A3, CHST13, OR5AK4P, FAM167A-AS1, LOC284648, PXDNL, CCR3, TEX38, PPEF1, TMEM207, ATG10, ZNF491, ZCCHC4, HELB, KRABD1, OPN1SW, PCDHGA9, TDH, LOC100507351, CFAP299, FIBIN,
HOXB4, CD300A, OSBP2, TMOD2, FRMPD3, PRUNE2, ANOS1, CHRNB3, RARRES1, ZBTB37, ANAPC4, C11orf65, NPAS3, TMED8, DEFB119, SLC22A16, GPANK1, TFAP2C, FSD1, MSH4, CINP, MAMDC2, SHISA9, CEP44, DDHD1,
KCTD19, DNASE1L2, MOB1B, CSRP2, ZNF549, RAB42, RPL39L, PYGM, EDNRA, GHRHR, ADAMTS20, CLRN1, TMEM128, PUS10, ADGRG2, SLC22A2, MED12L, LOC100506476, PEX12, UFSP2, CLDN11, AP3B2, MYH10, SLIT3, DCAF4L1,
LOC574538, LOC388942, COL18A1-AS1, SEMG1, SIX2, SATB2, LINC00901, DUSP19, CIB4, ZNF771, STS, CFAP418, STX18, JAM3, DNAJC9-AS1, SMIM3, BPIFC, TTC14, HOXA5, TPBG, SOWAHA, TRMT9B, TMEM255B, CFAP206, LOC100506844,
SNAP25, RIMS2, SMAD9, CNPY1, CA14, GPR34, MBLAC2, GCK, GCGR, WDFY2, RFPL3S, SENP8, LOC100506274, HAUS3, SLC8A1, SYNGR1, PSMD10, PHKA1, KCNK9, MGC2889, GPR32, SMO, RUNDC3A, NME9, ATP6V1G1,
LOC440028, SPESP1, LINC00308, LRRC49, PHYH, PIP4P2, RAB3IL1, A4GNT, OPRD1, AQP1, OR1A2, OPALIN, TMEM94, HTR1F, LOC286190, RASGRP2, SCRN1, TRPC2, DCDC2, TOMM7, COLEC10, OR14J1, AUH, GNRH2, RGS8,
OR7C2, CLDN17, LMX1B, AEBP1, CCDC54, GPR85, PRSS36, AMZ2, TRIM32, THAP6, CYP4B1, GPR173, CALCRL, TF, SLC36A4
